Heart - Atrial Appendage Female 40-49
Homo sapiens, Enrichr library GTEx Tissues V8 2023

Set type: genes expressed above or below average in a tissue or tissue sample
Resource: https://gtexportal.org/home/

Up-regulated or higher (100):
- TNNI3K (TNNI3 interacting kinase)
- SLC8A1 (solute carrier family 8 member A1)
- DKK3 (dickkopf Wnt signaling pathway inhibitor 3)
- PRR32 (proline rich 32)
- CORIN (corin, serine peptidase)
- RYR2 (ryanodine receptor 2)
- TBX5 (T-box transcription factor 5)
- TRIM55 (tripartite motif containing 55)
- MYH6 (myosin heavy chain 6)
- TMEM182 (transmembrane protein 182)
- GATA4 (GATA binding protein 4)
- HTRA3 (HtrA serine peptidase 3)
- RABGAP1L (RAB GTPase activating protein 1 like)
- NEBL (nebulette)
- UQCRB (ubiquinol-cytochrome c reductase binding protein)
- HSPB3 (heat shock protein family B (small) member 3)
- COX7A1 (cytochrome c oxidase subunit 7A1)
- RILPL1 (Rab interacting lysosomal protein like 1)
- OTOGL (otogelin like)
- CPNE5 (copine 5)
- CCDC141 (coiled-coil domain containing 141)
- KLHL31 (kelch like family member 31)
- ADAMTSL2 (ADAMTS like 2)
- PXDNL (peroxidasin like)
- MYL7 (myosin light chain 7)
- PRKAG2 (protein kinase AMP-activated non-catalytic subunit gamma 2)
- MYBPC3 (myosin binding protein C3)
- HRC (histidine rich calcium binding protein)
- MYL4 (myosin light chain 4)
- ALPK2 (alpha kinase 2)
- FGF23 (fibroblast growth factor 23)
- MT1HL1 (metallothionein 1H like 1)
- TMT1B (thiol methyltransferase 1B)
- IGSF5 (immunoglobulin superfamily member 5)
- NPPB (natriuretic peptide B)
- NES (nestin)
- ADAMTS7 (ADAM metallopeptidase with thrombospondin type 1 motif 7)
- ANKRD1 (ankyrin repeat domain 1)
- TBX20 (T-box transcription factor 20)
- SLC25A4 (solute carrier family 25 member 4)
- DOK7 (docking protein 7)
- CASQ2 (calsequestrin 2)
- MYZAP (myocardial zonula adherens protein)
- ADGRD1 (adhesion G protein-coupled receptor D1)
- HSPB2 (heat shock protein family B (small) member 2)
- XIRP1 (xin actin binding repeat containing 1)
- CSRP3 (cysteine and glycine rich protein 3)
- SBK3 (SH3 domain binding kinase family member 3)
- CSDC2 (cold shock domain containing C2)
- NKX2-5 (NK2 homeobox 5)
- FITM2 (fat storage inducing transmembrane protein 2)
- KRABD3 (KRAB domain containing 3)
- RD3L (RD3 like)
- CIB2 (calcium and integrin binding family member 2)
- NKX2-6 (NK2 homeobox 6)
- DAND5 (DAN domain BMP antagonist family member 5)
- RBM20 (RNA binding motif protein 20)
- SCN5A (sodium voltage-gated channel alpha subunit 5)
- ASPG (asparaginase)
- NPPA (natriuretic peptide A)
- LAPTM4B (lysosomal protein transmembrane 4 beta)
- FBXO40 (F-box protein 40)
- KCNIP2 (potassium voltage-gated channel interacting protein 2)
- CHRNE (cholinergic receptor nicotinic epsilon subunit)
- SLC4A3 (solute carrier family 4 member 3)
- WNK2 (WNK lysine deficient protein kinase 2)
- TNNT2 (troponin T2, cardiac type)
- ITGB1BP2 (integrin subunit beta 1 binding protein 2)
- OR10P1 (olfactory receptor family 10 subfamily P member 1)
- PAM (peptidylglycine alpha-amidating monooxygenase)
- MYLK3 (myosin light chain kinase 3)
- SLC41A1 (solute carrier family 41 member 1)
- BCO2 (beta-carotene oxygenase 2)
- POPDC2 (popeye domain cAMP effector 2)
- MYBPHL (myosin binding protein H like)
- SHD (Src homology 2 domain containing transforming protein D)
- FABP3 (fatty acid binding protein 3)
- C14orf180 (chromosome 14 open reading frame 180)
- MPP3 (MAGUK p55 scaffold protein 3)
- MYOZ2 (myozenin 2)
- CYP2J2 (cytochrome P450 family 2 subfamily J member 2)
- SBK2 (SH3 domain binding kinase family member 2)
- BMP10 (bone morphogenetic protein 10)
- FGF12 (fibroblast growth factor 12)
- NDUFAB1 (NADH:ubiquinone oxidoreductase subunit AB1)
- DHRS7C (dehydrogenase/reductase 7C)
- ACTC1 (actin alpha cardiac muscle 1)
- PLA2G2A (phospholipase A2 group IIA)
- NMRK2 (nicotinamide riboside kinase 2)
- HCN4 (hyperpolarization activated cyclic nucleotide gated potassium channel 4)
- GRXCR2 (glutaredoxin and cysteine rich domain containing 2)
- LRRC10 (leucine rich repeat containing 10)
- NRTN (neurturin)
- COXFA4 (cytochrome c oxidase associated subunit FA4)
- RNF207 (ring finger protein 207)
- TECRL (trans-2,3-enoyl-CoA reductase like)
- PLA2G5 (phospholipase A2 group V)
- CRIP2 (cysteine rich protein 2)
- RBPMS2 (RNA binding protein, mRNA processing factor 2)
- HHATL (hedgehog acyltransferase like)
